Gene set: MP_ABNORMAL_COMMON_CRUS_MORPHOLOGY
Species: Mus musculus
Database: MSigDB 2026.2.Mm, Mammalian Phenotype Ontology
Description: any structural anomaly in the united, nonampullary ends of the superior and posterior semicircular ducts of the inner ear
Exact source: MP:0004922

Members (11):
Efnb2, Six1, Hoxa1, Tbx1, Eya1, Fgf3, Gbx2, Foxi1, Chd7, Pax2, Gata3
